Organism: Canis lupus familiaris
Source: Gene Ontology annotations
Aspect: molecular function
Evidence codes: IEA electronic annotation

Genes annotated directly: enables, IEA (9):
- AGL (amylo-alpha-1, 6-glucosidase, 4-alpha-glucanotransferase)
- CLEC4G (C-type lectin domain family 4 member G)
- ENDOU (endonuclease, poly(U) specific)
- ENPP1 (ectonucleotide pyrophosphatase/phosphodiesterase 1)
- ENPP2 (ectonucleotide pyrophosphatase/phosphodiesterase 2)
- EPM2A (EPM2A glucan phosphatase, laforin)
- PRG4 (proteoglycan 4)
- STBD1 (starch binding domain 1)
- VTN (vitronectin)

Further genes annotated to more specific terms (9):
- A0A8I3P812
- CLEC7A (C-type lectin domain containing 7A)
- GPCPD1 (glycerophosphocholine phosphodiesterase 1)
- PPP1R3A (protein phosphatase 1 regulatory subunit 3A)
- PPP1R3B (protein phosphatase 1 regulatory subunit 3B)
- PPP1R3C (protein phosphatase 1 regulatory subunit 3C)
- PPP1R3D (protein phosphatase 1 regulatory subunit 3D)
- PPP1R3E (protein phosphatase 1 regulatory subunit 3E)
- PPP1R3F (protein phosphatase 1 regulatory subunit 3F)

GO term: polysaccharide binding
Binding to a polysaccharide, a polymer of many (typically more than 10) monosaccharide residues linked glycosidically.
Identifier: GO:0030247
Parent terms: is a carbohydrate binding
Child terms with annotated genes: (1->3)-beta-D-glucan binding (1); glycogen binding (9); starch binding (3)
